Organism: Danio rerio
Source: Alliance of Genome Resources disease annotations
Evidence codes: IEA electronic annotation

Associated genes (1):
- dse (dermatan sulfate epimerase): implicated via orthology, IEA based on DSE (Hsa)

Disease: Ehlers-Danlos syndrome musculocontractural type 2
An Ehlers-Danlos syndrome that is characterized by progressive multisystem fragility-related manifestations, including joint dislocations and deformities; skin hyperextensibility, bruisability, and fragility, with recurrent large subcutaneous hematomas; cardiac valvular, respiratory, gastrointestinal, and ophthalmologic complications; and myopathy, featuring muscle hypoplasia, muscle weakness, and an abnormal muscle fiber pattern in histology in adulthood, resulting in gross motor developmental delay and that has material basis in homozygous mutation in the DSE gene on chromosome 6q22.
Identifier: DOID:0080737
Synonyms: DSE-RELATED CONDITION; EDSMC2
Parent terms: is a autosomal recessive disease; is a arthrogryposis multiplex congenita; is a clubfoot; is a Ehlers-Danlos syndrome; is a Adducted Thumbs Syndrome
